# hsa-miR-601

Organism: Homo sapiens
Source: Harmonizome dataset TargetScan Predicted Nonconserved microRNA Targets
Set type: microRNA
Association: target gene-microRNA associations predicted using nonconserved miRNA seed sequences
Measurement: association by computational motif search

microRNA 601. microRNAs (miRNAs) are short (20-24 nt) non-coding RNAs that are involved in post-transcriptional regulation of gene expression in multicellular organisms by affecting both the stability and translation of mRNAs. miRNAs are transcribed by RNA polymerase II as part of capped and polyadenylated primary transcripts (pri-miRNAs) that can be either protein-coding or non-coding. The primary transcript is cleaved by the Drosha ribonuclease III enzyme to produce an approximately 70-nt stem-loop precursor miRNA (pre-miRNA), which is further cleaved by the cytoplasmic Dicer ribonuclease to generate the mature miRNA and antisense miRNA star (miRNA*) products. The mature miRNA is incorporated into a RNA-induced silencing complex (RISC), which recognizes target mRNAs through imperfect base pairing with the miRNA and most commonly results in translational inhibition or destabilization of the target mRNA. The RefSeq represents the predicted microRNA stem-loop. [provided by RefSeq, Sep 2009] (NCBI Entrez Gene Database, 693186)

Genes (172):
SLC38A9, SEC16B, EEF1E1, ALDH3A1, HLA-F, AHRR, EFNA4, ANKRD31, SVBP, FMN2, FLT4, FHAD1, RASGRP3, DDHD2, CNKSR2, SNAPC3, APOO, H1-7, DNAJC9, CA2, INSYN2A, CD28, SH3BGR, NOL6, KRT5,
ZBTB8A, AHCTF1, GBE1, CHD2, ZNF83, CDHR1, USP29, TPM3, LURAP1L, PPP1R13B, RDH12, JAK1, BDH2, SYNGR3, ARHGAP42, ZNF562, ORC4, POLR2D, ZFTRAF1, CTCFL, DENND11, CD80, FAM13A, GCLM, SGPP1,
ATP10D, MAPKAPK3, SP7, ANK2, NFE2, NEXMIF, IL24, PAK5, SCRN3, CSNK2A2, TSPAN8, HCAR1, TMEM132C, NAGA, MFAP5, COLGALT2, PER1, PSG1, ARMC5, C1QC, RAB22A, TACR1, DPH2, CAPN6, GABRE,
ECM2, ABCB11, MKX, SLC6A3, GADL1, PCSK9, SMLR1, F9, RSKR, TULP4, SLC4A5, LRRC59, KCNJ14, GABRR1, LRP11, RASAL2, BPNT2, SPEF2, MRPL35, IRF2BPL, HPS1, MIER3, ATP6AP1, TCFL5, GEN1,
SH3GL1, ZBTB45, PDE2A, GOLGA8B, IL1RAP, GOLGA8A, SSH1, TBC1D4, DTX4, MRPL4, SPINT1, MAP4K2, SH2D6, ALDH5A1, TAS1R1, RAG2, TTPA, MARS2, SLC39A11, PTK7, CFAP58, RAB29, SUPT7L, LAX1, MYH10,
CHST6, RNF111, USP14, SPSB2, CASP3, STC1, TNIP3, ZNF182, PRR23B, ISLR, SMIM11, SDR16C5, RBM38, CAPS, TPP2, SAPCD2, ZFP14, ASB11, HEPACAM, CILP2, COQ10B, PTPN20, NKAIN3, TMEM121B, RBM4,
FBXO48, BRD2, RBM14-RBM4, SBF2, POLR1A, GOLGA6D, ARL17A, PDZD2, ZFYVE26, MAVS, SNHG28, PAPSS1, EIF2B3, CCDC87, RBM43, RHOU, TUBB4A, PCDH11X, NIT1, HECTD3, RUSC1, NFYA

Link: http://www.targetscan.org/cgi-bin/targetscan/vert_70/targetscan.cgi?mirg=hsa-miR-601
